Organism: Rattus norvegicus
Source: Gene Ontology annotations
Aspect: biological process
Evidence codes: IBA biological aspect of ancestor; IEA electronic annotation; ISO sequence orthology; ISS sequence or structural similarity

Genes annotated directly (4):
- Aoc3: involved in, IEA; IBA; ISO; ISS PMID:9653080
- Cyp1a1 (cytochrome P450, family 1, subfamily a, polypeptide 1): acts upstream of or within, ISO
- Inmt (indolethylamine N-methyltransferase): involved in, ISO
- Vcam1 (vascular cell adhesion molecule 1): involved in, IEA; ISO

Genes annotated directly: involved in, IEA (4):
Aoc1, Doxl1, Doxl2, Svs1

Further genes annotated to more specific terms (71):
- Hprt1 (hypoxanthine phosphoribosyltransferase 1)
- Ednra (endothelin receptor type A)
- Amd1 (adenosylmethionine decarboxylase 1)
- Azin1 (antizyme inhibitor 1)
- Drd2 (dopamine receptor D2)
- Ndufs4 (NADH:ubiquinone oxidoreductase subunit S4)
- Epas1 (endothelial PAS domain protein 1)
- Sardh (sarcosine dehydrogenase)
- Akr1b1 (aldo-keto reductase family 1 member B1)
- Pnmt (phenylethanolamine-N-methyltransferase)
- Satl1 (spermidine/spermine N1-acetyl transferase-like 1)
- Prkn (parkin RBR E3 ubiquitin protein ligase)
- LOC120101528 (spermidine synthase-like)
- Odc1 (ornithine decarboxylase 1)
- Prg3 (proteoglycan 3, pro eosinophil major basic protein 2)
- Agtr2 (angiotensin II receptor, type 2)
- Ly6e (lymphocyte antigen 6 family member E)
- Dbh (dopamine beta-hydroxylase)
- Sncb (synuclein, beta)
- Rtl4 (retrotransposon Gag like 4)
- Rnf180 (ring finger protein 180)
- Insm1 (INSM transcriptional repressor 1)
- Hand2 (heart and neural crest derivatives expressed 2)
- Th (tyrosine hydroxylase)
- Comt (catechol-O-methyltransferase)
- Sncaip (synuclein, alpha interacting protein)
- Agtr1a (angiotensin II receptor, type 1a)
- Maob (monoamine oxidase B)
- Ddc (dopa decarboxylase)
- Hnmt (histamine N-methyltransferase)
- Slitrk1 (SLIT and NTRK-like family, member 1)
- Gde1 (glycerophosphodiester phosphodiesterase 1)
- Gpr37 (G protein-coupled receptor 37)
- Gnat2 (G protein subunit alpha transducin 2)
- Grin2a (glutamate ionotropic receptor NMDA type subunit 2A)
- Sat2 (spermidine/spermine N1-acetyltransferase family member 2)
- Hdc (histidine decarboxylase)
- Cyp2d4 (cytochrome P450, family 2, subfamily d, polypeptide 4)
- Npr1 (natriuretic peptide receptor 1)
- Dmgdh (dimethylglycine dehydrogenase)
- Sat1 (spermidine/spermine N1-acetyl transferase 1)
- Mecp2 (methyl CpG binding protein 2)
- Slc1a1 (solute carrier family 1 member 1)
- Trh (thyrotropin releasing hormone)
- Myo5a (myosin VA)
- Crhr2 (corticotropin releasing hormone receptor 2)
- Chka (choline kinase alpha)
- Azin2 (antizyme inhibitor 2)
- Dao (D-amino-acid oxidase)
- Tgfb2 (transforming growth factor, beta 2)
- Smsl1 (spermine synthase like 1)
- Srm (spermidine synthase)
- Maoa (monoamine oxidase A)
- Sms (spermine synthase)
- Ldc1 (leucine decarboxylase 1)
- Aldh2 (aldehyde dehydrogenase 2 family member)
- Snca (synuclein alpha)
- Mdga1 (MAM domain containing glycosylphosphatidylinositol anchor 1)
- Nr4a2 (nuclear receptor subfamily 4, group A, member 2)
- Kl (Klotho)
- Gata3 (GATA binding protein 3)
- Paox (polyamine oxidase)
- Tomt (transmembrane O-methyltransferase)
- Spr (sepiapterin reductase)
- Sult1a1 (sulfotransferase family 1A member 1)
- Slc6a3 (solute carrier family 6 member 3)
- Atp7a (ATPase copper transporting alpha)
- Dhps (deoxyhypusine synthase)
- Alpl (alkaline phosphatase, biomineralization associated)
- Gch1 (GTP cyclohydrolase 1)
- Smox (spermine oxidase)

GO term: amine metabolic process
The chemical reactions and pathways involving any organic compound that is weakly basic in character and contains an amino or a substituted amino group. Amines are called primary, secondary, or tertiary according to whether one, two, or three carbon atoms are attached to the nitrogen atom.
Identifier: GO:0009308
Synonyms: amine metabolism; cellular amine metabolic process
Parent terms: is a metabolic process
Child terms with annotated genes: biogenic amine metabolic process (70); ethanolamine metabolic process (3); amine biosynthetic process (34); amine catabolic process (15)
